Organism: Rattus norvegicus
Source: Gene Ontology annotations
Aspect: molecular function
Evidence codes: IBA biological aspect of ancestor; IEA electronic annotation

Genes annotated directly (1):
- Prpf39 (pre-mRNA processing factor 39): contributes to, IBA

Genes annotated directly: enables, IEA (92):
- LOC120093291 (U1 spliceosomal RNA)
- LOC120093302 (U1 spliceosomal RNA)
- LOC120093313 (U1 spliceosomal RNA)
- LOC120093324 (U1 spliceosomal RNA)
- LOC120093335 (U1 spliceosomal RNA)
- LOC120093346 (U1 spliceosomal RNA)
- LOC120093379 (U1 spliceosomal RNA)
- LOC120093427 (U11 spliceosomal RNA)
- LOC120093942 (U1 spliceosomal RNA)
- LOC120093953 (U1 spliceosomal RNA)
- LOC120093963 (U1 spliceosomal RNA)
- LOC120094020 (U6atac minor spliceosomal RNA)
- LOC120094525 (U6atac minor spliceosomal RNA)
- LOC120094884 (U1 spliceosomal RNA)
- LOC120094894 (U1 spliceosomal RNA)
- LOC120094898 (U11 spliceosomal RNA)
- LOC120094905 (U1 spliceosomal RNA)
- LOC120094938 (U1 spliceosomal RNA)
- LOC120094945 (U6atac minor spliceosomal RNA)
- LOC120095385 (U1 spliceosomal RNA)
- LOC120095396 (U1 spliceosomal RNA)
- LOC120095407 (U1 spliceosomal RNA)
- LOC120095418 (U1 spliceosomal RNA)
- LOC120095432 (U11 spliceosomal RNA)
- LOC120095465 (U6atac minor spliceosomal RNA)
- LOC120095751 (U1 spliceosomal RNA)
- LOC120095762 (U1 spliceosomal RNA)
- LOC120096423 (U4atac minor spliceosomal RNA)
- LOC120096461 (U1 spliceosomal RNA)
- LOC120096753 (U1 spliceosomal RNA)
- LOC120096835 (U6atac minor spliceosomal RNA)
- LOC120097274 (U6atac minor spliceosomal RNA)
- LOC120097275 (U6atac minor spliceosomal RNA)
- LOC120097291 (U1 spliceosomal RNA)
- LOC120097302 (U1 spliceosomal RNA)
- LOC120097590 (U11 spliceosomal RNA)
- LOC120097629 (U6atac minor spliceosomal RNA)
- LOC120098041 (U1 spliceosomal RNA)
- LOC120098346 (U1 spliceosomal RNA)
- LOC120098406 (U6atac minor spliceosomal RNA)
- LOC120098443 (U1 spliceosomal RNA)
- LOC120099250 (U1 small nuclear ribonucleoprotein C-like)
- LOC120099425 (U1 spliceosomal RNA)
- LOC120099436 (U1 spliceosomal RNA)
- LOC120099458 (U1 spliceosomal RNA)
- LOC120099466 (U11 spliceosomal RNA)
- LOC120099526 (U6atac minor spliceosomal RNA)
- LOC120099527 (U6atac minor spliceosomal RNA)
- LOC120100156 (U1 spliceosomal RNA)
- LOC120100178 (U1 spliceosomal RNA)
- LOC120101288 (U1 spliceosomal RNA)
- LOC120101299 (U1 spliceosomal RNA)
- LOC120101310 (U1 spliceosomal RNA)
- LOC120101322 (U1 spliceosomal RNA)
- LOC120101333 (U1 spliceosomal RNA)
- LOC120101355 (U1 spliceosomal RNA)
- LOC120101367 (U6atac minor spliceosomal RNA)
- LOC120101369 (U6atac minor spliceosomal RNA)
- LOC120101379 (U1 spliceosomal RNA)
- LOC120101381 (U1 spliceosomal RNA)
- LOC120101383 (U1 spliceosomal RNA)
- LOC120102001 (U1 spliceosomal RNA)
- LOC120102023 (U1 spliceosomal RNA)
- LOC120102096 (U6atac minor spliceosomal RNA)
- LOC120102097 (U6atac minor spliceosomal RNA)
- LOC120102644 (U11 spliceosomal RNA)
- LOC120102657 (U1 spliceosomal RNA)
- LOC120102668 (U1 spliceosomal RNA)
- LOC120102679 (U1 spliceosomal RNA)
- LOC120103202 (U1 spliceosomal RNA)
- LOC120103235 (U1 spliceosomal RNA)
- LOC120103286 (U11 spliceosomal RNA)
- LOC120103354 (U6atac minor spliceosomal RNA)
- Rnu1-136 (RNA, U1 small nuclear 136)
- Rnu1-140 (RNA, U1 small nuclear 140)
- Rnu1-149 (RNA, U1 small nuclear 149)
- Rnu1-24 (RNA, U1 small nuclear 24)
- Rnu1-39 (RNA, U1 small nuclear 39)
- Rnu1-80 (RNA, U1 small nuclear 80)
- Rnu1-83 (RNA, U1 small nuclear 83)
- Rnu11-3 (RNA, U11 small nuclear 3)
- Rnu6atac (RNA, U6atac small nuclear)
- Rnvu1-15 (RNA, variant U1 small nuclear 15)
- Rnvu1-17 (RNA, variant U1 small nuclear 17)
- Rnvu1-27 (RNA, variant U1 small nuclear 27)
- Rnvu1-2a (RNA, variant U1 small nuclear 2A)
- Rnvu1-33l1 (RNA, variant U1 small nuclear 33 like 1)
- Rnvu1-34 (RNA, variant U1 small nuclear 34)
- Rnvu1-4 (RNA, variant U1 small nuclear 4)
- Rnvu1-6 (RNA, variant U1 small nuclear 6)
- Snrpc (small nuclear ribonucleoprotein polypeptide C)
- U1

GO term: pre-mRNA 5'-splice site binding
Binding to a pre-mRNA 5' splice site sequence.
Identifier: GO:0030627
Synonyms: pre-mRNA 5' splice site binding
Parent terms: is a pre-mRNA binding
